GO term: histone H1N76/N77 asparagine deamidase activity
Species: Xenopus laevis
Database: Gene Ontology annotations
Description: Catalysis of the reaction: histone H1 L-asparagine [positions 76 and 77] + H2O = histone H1 L-aspartate [positions 76 and 77] + NH4+.
Identifier: GO:0160264
Parent terms: is a histone H1 asparagine deamidase activity
Aspect: molecular function
Evidence codes: ISS sequence or structural similarity

Genes annotated directly (2):
- ctps1.L (CTP synthase 1 L homeolog): enables, ISS
- ctps1.S (CTP synthase 1 S homeolog): enables, ISS
